GO term: autosome genomic imprinting
Species: Rattus norvegicus
Database: Gene Ontology annotations
Description: The establishment of epigenetic modifications (imprints) in autosomal (non-sexual) chromosomes during gametogenesis, and propagation of these imprints during the organism's life. Genomic imprinting leads to an asymmetry between the maternal and paternal alleles and differential expression of the corresponding alleles. This can happen through heterochromatin formation or differential chromatin loop formation.
Identifier: GO:0141068
Synonyms: autosomal genomic imprinting; genomic imprinting of autosomal genes
Parent terms: is a genomic imprinting
Aspect: biological process
Evidence codes: ISO sequence orthology; ISS sequence or structural similarity

Genes annotated directly (8):
- Dnmt3a (DNA methyltransferase 3 alpha): acts upstream of or within, ISO | involved in, ISO
- Dnmt3b (DNA methyltransferase 3 beta): acts upstream of or within, ISO
- Dnmt3l (DNA methyltransferase 3 like): acts upstream of or within, ISO
- Gsk3a (glycogen synthase kinase 3 alpha): acts upstream of positive effect, ISO
- Gsk3b (glycogen synthase kinase 3 beta): acts upstream of positive effect, ISO
- Mycn (MYCN proto-oncogene, bHLH transcription factor): acts upstream of positive effect, ISO
- Pik3ca (phosphatidylinositol-4,5-bisphosphate 3-kinase, catalytic subunit alpha): acts upstream of negative effect, ISO
- Zfp57 (zinc finger protein 57): acts upstream of or within, ISO | involved in, ISS; ISO
